Organism: Homo sapiens
Source: GenCC gene-disease validity submissions

Genes (1):
- SPTAN1 (spectrin alpha, non-erythrocytic 1): strong (autosomal dominant, PanelApp Australia) PMID:20493457 PMID:22258530

Disease: spastic paraplegia 91, autosomal dominant, with or without cerebellar ataxia
Identifier: MONDO:0957813
